Gene set: TG(14:1(9Z)/20:5(5Z,8Z,11Z,14Z,17Z)/22:5(7Z,10Z,13Z,16Z,19Z))
Species: Homo sapiens
Database: Harmonizome dataset HMDB Metabolites of Enzymes
Link: http://www.hmdb.ca/metabolites/HMDB48342
Set type: metabolite
Association: protein-metabolite associations by manual literature curation
Measurement: association by literature curation

Genes (34):
- APOA1 (apolipoprotein A1)
- APOA4 (apolipoprotein A4)
- APOA5 (apolipoprotein A5)
- APOB (apolipoprotein B)
- APOC3 (apolipoprotein C3)
- APOE (apolipoprotein E)
- CD36 (CD36 molecule (CD36 blood group))
- CEL (carboxyl ester lipase)
- CES1 (carboxylesterase 1)
- CETP (cholesteryl ester transfer protein)
- CPT1A (carnitine palmitoyltransferase 1A)
- CPT1B (carnitine palmitoyltransferase 1B)
- CPT2 (carnitine palmitoyltransferase 2)
- DGAT1 (diacylglycerol O-acyltransferase 1)
- DGAT2 (diacylglycerol O-acyltransferase 2)
- LIPA (lipase A, lysosomal acid type)
- LIPC (lipase C, hepatic type)
- LIPE (lipase E, hormone sensitive type)
- LIPF (lipase F, gastric type)
- LIPG (lipase G, endothelial type)
- LPL (lipoprotein lipase)
- MGLL (monoglyceride lipase)
- MOGAT1 (monoacylglycerol O-acyltransferase 1)
- MOGAT2 (monoacylglycerol O-acyltransferase 2)
- MOGAT3 (monoacylglycerol O-acyltransferase 3)
- MTTP (microsomal triglyceride transfer protein)
- P4HB (prolyl 4-hydroxylase subunit beta)
- PLB1 (phospholipase B1)
- PNLIP (pancreatic lipase)
- PNLIPRP1 (pancreatic lipase related protein 1)
- PNLIPRP2 (pancreatic lipase related protein 2 (gene/pseudogene))
- PNPLA3 (patatin like domain 3, 1-acylglycerol-3-phosphate O-acyltransferase)
- PNPLA4 (patatin like domain 4, phospholipase and triacylglycerol lipase)
- SLC27A1 (solute carrier family 27 member 1)
